Organism: Rattus norvegicus
Source: miEAA, miRWalk GO mature

microRNAs (1):
- rno-miR-328a-3p

microRNA set: GO0060083 smooth muscle contraction involved in micturition
